small ribosomal subunit rRNA binding
Schizosaccharomyces pombe, Gene Ontology annotations

Binding to small ribosomal subunit RNA (SSU rRNA), a constituent of the small ribosomal subunit. In S. cerevisiae, this is the 18S rRNA.

Identifier: GO:0070181
Synonyms: 18S rRNA binding; SSU rRNA binding
Parent terms: is a rRNA binding
Aspect: molecular function
Evidence codes: IBA biological aspect of ancestor

Genes annotated directly (3):
- mrp17 (mitochondrial 37S ribosomal protein bS6m): enables, IBA
- rsm18 (mitochondrial 37S ribosomal protein bS18m): enables, IBA
- utp23 (rRNA processing protein Utp23): enables, IBA
